Compounds and their targets, DrugCentral
Organism: Alcaligenes sp. (strain DSM 11172)

vorinostat: Histone deacetylase-like amidohydrolase (hdaH; pKd 6.52; enzyme)
